GOBP_TYPE_B_PANCREATIC_CELL_PROLIFERATION
Mus musculus, MSigDB 2026.2.Mm, GO biological process

type B pancreatic cell proliferation

Exact source: GO:0044342

Members (27):
- Igfbp4 (insulin-like growth factor binding protein 4)
- Birc5 (baculoviral IAP repeat-containing 5)
- Bglap2 (bone gamma-carboxyglutamate protein 2)
- Reg1 (regenerating islet-derived 1)
- Bad (BCL2-associated agonist of cell death)
- Igfbp5 (insulin-like growth factor binding protein 5)
- Nr4a3 (nuclear receptor subfamily 4, group A, member 3)
- Wdr13 (WD repeat domain 13)
- Cartpt (CART prepropeptide)
- Ptprn (protein tyrosine phosphatase receptor type N)
- Serpinb1a (serine (or cysteine) peptidase inhibitor, clade B, member 1a)
- Serpinb1c (serine (or cysteine) peptidase inhibitor, clade B, member 1c)
- Ccn3 (cellular communication network factor 3)
- Bglap (bone gamma carboxyglutamate protein)
- Nupr1 (nuclear protein transcription regulator 1)
- Serpinb1b (serine (or cysteine) peptidase inhibitor, clade B, member 1b)
- Errfi1 (ERBB receptor feedback inhibitor 1)
- Adk (adenosine kinase)
- Fmc1 (formation of mitochondrial complex V assembly factor 1)
- Sidt2 (SID1 transmembrane family, member 2)
- Nr1d1 (nuclear receptor subfamily 1, group D, member 1)
- Tcf19 (transcription factor 19)
- Igfbp3 (insulin-like growth factor binding protein 3)
- Sgpp2 (sphingosine-1-phosphate phosphatase 2)
- Nkx6-1 (NK6 homeobox 1)
- Men1 (multiple endocrine neoplasia 1)
- Nr4a1 (nuclear receptor subfamily 4, group A, member 1)
